Gene list: REACTOME_DENGUE_VIRUS_GENOME_TRANSLATION_AND_REPLICATION
Species: Homo sapiens
Database: MSigDB 2026.2.Hs, Reactome pathways
Description: Dengue Virus Genome Translation and Replication
Exact source: R-HSA-9918487

Members (82):
DNAJC10, RPN2, HSPA5, STT3A, PABPC1, SPCS2, HSPA8, FASN, EIF4E3, CANX, HDLBP, BTF3, RPN1, DDOST, TMEM258, XPO1, UFD1, EIF4G3, ACOT2, NMT1, PDIA3, KPNA2, DPM3, UBB, KPNA4,
SEC11A, APOA1, PRKG2, DNAJA2, SUN2, BAG2, OSTC, RPS27A, P4HB, KPNA3, HNRNPD, SPCS1, NACA, HSPA1B, P4HA2, VIM, KPNA1, SEC11C, UBA52, UBC, SCAP, VCP, HSPA1A, PRKG1, DNAJB11,
UBE2I, SPCS3, EIF4A3, DPM1, DAD1, DNAJC3, OST4, RRBP1, P4HA1, IPO7, ATL2, EIF4A2, SUMO1, HYOU1, MAP1LC3B, EIF4E, EIF4A1, RTN3, STT3B, YBX1, P4HA3, XRN1, DPM2, KPNA5, KPNA7,
MAGT1, EIF4G1, CALR, EIF4G2, KPNB1, NPLOC4, TUSC3
